negative regulation of hematopoietic stem cell differentiation
Drosophila melanogaster, Gene Ontology annotations

Any process that stops, prevents or reduces the frequency, rate or extent of hematopoietic stem cell differentiation.

Identifier: GO:1902037
Synonyms: down regulation of haematopoietic stem cell differentiation; down regulation of haemopoietic stem cell differentiation; down regulation of hematopoietic stem cell differentiation; down regulation of hemopoietic stem cell differentiation; down-regulation of haematopoietic stem cell differentiation; down-regulation of haemopoietic stem cell differentiation
Parent terms: is a negative regulation of hematopoietic progenitor cell differentiation; is a regulation of hematopoietic stem cell differentiation; is a negative regulation of stem cell differentiation
Regulates: negatively regulates hematopoietic stem cell differentiation
Aspect: biological process
Evidence codes: IMP mutant phenotype

Genes annotated directly (1):
- C1GalTA (Core 1 Galactosyltransferase A): involved in, IMP PMID:25779703
